Organism: Homo sapiens
Source: CellMarker 2.0
Tissue: Spleen
Condition: normal

Marker genes (2):
- KLRB1 (killer cell lectin like receptor B1): experiment (PMID 31892341)
- SLC4A10 (solute carrier family 4 member 10): experiment (PMID 31892341)

Cell type: Mait-like cell, Spleen
Papers: scRNA-seq assessment of the human lung, spleen, and esophagus tissue stability after cold preservation. Genome biology 2020 (PMID 31892341)
